Transcription factor: ATOH8 (atonal bHLH transcription factor 8)
Species: Homo sapiens
Database: ChEA3, ARCHS4 co-expression library
Content: the 300 genes whose expression follows the factor's most closely across public RNA-seq samples

Co-expressed genes (299):
TNS2, LAMB2, ANTXR1, EHD2, CAVIN1, MXRA8, KANK2, TNS1, MYO1C, TIMP2, CD81, EFEMP2, LRP1, ZBTB47, SYDE1, SMAD6, MRC2, LTBP2, FBLN2, KIF1C, CD151, RCN3, EPAS1, PDGFRB, MMP2,
ARHGEF17, MXRA7, SLC12A4, COL6A2, LOXL1, ZCCHC24, VASN, CYBRD1, LAMC1, ADGRA2, ANGPTL2, DDR2, HSPB6, C1QTNF1, NDST1, PXDC1, NFE2L1, FBN1, FSTL1, CD248, PHLDB1, PARVA, CRIM1, SYNPO, RHOB,
AMOTL2, GPIHBP1, HEG1, MYL9, IGFBP4, FHL1, TRAM2, EMILIN1, NHERF2, FKBP10, TPM2, EVC, PXDN, LAMA2, SASH1, SPARC, CNOT12, CHST3, SORBS3, COL4A2, LZTS2, COL6A1, SERPINH1, CLMP, BOK,
FBLN5, RPS6KA2, MAP4, GSN, CDC42BPB, PTPRM, NFIX, CTIF, LOXL2, SCARF2, TAGLN, TSPAN9, FZD4, C1R, KIRREL1, GAS6, GPC1, ABL1, ITGA7, LAMA4, TSPAN4, ENG, SNX33, TWIST2, MAP7D1,
CLEC3B, PODN, NFIC, SOD3, SLIT3, ZNF358, BGN, JCAD, H6PD, AOC3, RRAS, ADCY6, ZC3H7B, SKI, CAV1, ADH1B, PRRX1, ITGB5, MPRIP, COL16A1, COL1A2, PNPLA2, FERMT2, TEAD1, ACACB,
LTBP3, COL5A1, CCN1, SEMA3G, FN1, CCDC80, EXT1, ADAMTSL1, LTBP4, PCOLCE, SH3PXD2A, DLC1, CRTAP, COL1A1, CKAP4, NPR1, DAB2IP, VEGFC, CUEDC1, SETD7, NID1, HDLBP, FRMD6, PLOD1, TGFBR2,
TRIM8, ISLR, LOX, SMTN, NIBAN2, HSPA12B, CASKIN2, ADAMTS2, SPEG, KIF13A, MAP3K6, MCAM, GPD1, NFATC4, PALM2AKAP2, MFGE8, PALMD, CYTH3, CENPB, PCOLCE2, AFAP1, TNS3, NUCB1, COPZ2, SSC5D,
AEBP1, MRAS, ANXA6, TRARG1, MXD4, AQP7, PLIN1, LAMB1, EPHX1, SORBS1, BMP1, DAAM2, HSPG2, PLXNB2, MRGPRF, RAPGEF3, LIMS2, IGFBP7, LMO7, SELENON, CLIC4, CYB5R3, TOM1L2, SAMD4A, SH3BP4,
TGFBI, P3H3, MEGF6, GREM1, FMO2, NCKAP5L, RAB11FIP5, ZBTB4, FXYD1, FLNC, GALNT2, TMTC1, C1S, GNG12, ABLIM3, PRELP, DAPK3, RETSAT, FMOD, PHLDA3, CALD1, PRKACA, WNT5B, MTSS2, FKBP9,
PRRX2, ATN1, ALDH2, COL12A1, VEGFB, PTPN21, CHRDL1, MYOF, SDF4, ITGB1, TLN1, BCAR1, PLPP3, ADAMTS1, FLNA, MYH9, CHPF2, ECE1, ATP2B4, ADAM33, DMPK, HSPB7, ITGBL1, MMP14, ECM2,
KLF9, TAOK2, ADCY4, PLAC9, COL15A1, ELN, SH3GL1, THBS1, LIPE, GLIS2, TRIO, COL6A3, PDLIM7, VIM, RRBP1, PLIN4, SHC1, TGFB1I1, ADAMTS7, INPPL1, PALLD, ITGA5, PLXND1, NNMT, TMEM100,
NTN4, LPL, PKDCC, SH3D19, ACADVL, IGFBP3, MARVELD1, CAV2, CSRP1, NBL1, SNTA1, GNA11, TIMP3, ID1, LRRC32, JPH2, MLLT1, CHPF, COL5A2, TPM4, RHOQ, TRIOBP, DES, ABCA8
